# Nephrosclerosis

Organism: Homo sapiens
Source: Enrichr library Rare Diseases AutoRIF ARCHS4 Predictions
Set type: genes associated with a disease
Resource: https://amp.pharm.mssm.edu/geneshot/

Genes (200):
PPP1R12C, MAP2K3, ZYX, C1QA, TNFAIP2, ANO6, CAPZB, ARAP1, CTSZ, LGALS9, SNX9, SUN2, TGOLN2, SLC16A3, SQOR, CD14, NFKB2, AMPD3, PLXND1, TPP1, CEBPB, PLEKHO2, PILRA, TMEM63B, PARP10,
CREG1, KCNQ1, STK40, ARHGEF10L, RRBP1, MAFK, LASP1, IFNGR2, DNM2, ARHGEF11, CLCN7, MAPKAPK2, CHMP4B, MINK1, PSAP, MGAT4B, TYMP, P4HB, GRN, MVP, USF2, GNS, PPP6R1, EHBP1L1, MAP3K11,
NUCB1, PPARD, FOSL2, RAPGEF1, H6PD, FLII, ARHGAP31, C1RL, FURIN, NAGLU, TMBIM1, ZC3H12A, ELF4, AGPAT3, ICAM1, FLVCR2, RXRA, ANXA11, CTSD, GRAMD1A, IL13RA1, CYP27A1, CD68, STAT6, MGAT1,
CTSA, LRP1, SIRPA, PXDC1, RNH1, RAB5C, PLEKHM2, OGFR, ANPEP, ABCD1, PLXNB2, APH1A, NDST1, SPSB1, PIK3R5, CXCL16, LRP10, SPHK1, TICAM1, IER3, ELL, TPCN1, GRINA, NINJ1, ARSA,
C1QC, SEC61A1, WDR81, FBRS, PRKCD, SELENOP, CTDSP1, TNFRSF1A, SLC12A4, SLC38A10, TOM1, IKBKG, SH3BP1, GAA, SUPT6H, LILRB2, MAN2B1, TMEM127, CFB, MOB3C, TNFRSF1B, FAM20C, TNIP1, SLC15A3, TYK2,
TGFBR2, FCGRT, SLC66A2, DPP7, PPP1R18, RIPK1, ARHGEF2, GNAI2, PIM3, ZSWIM8, TEP1, UPF1, METRNL, SZRD1, TCIRG1, RAB35, BCL3, C2, EMILIN2, SLCO2B1, GAK, CHPF2, INF2, PLAUR, MYH9,
KLF13, ZDHHC5, C1S, TNS3, VASP, HELZ2, TGFB1, CCR5, EML3, REXO1, LAMP1, KHNYN, SIGLEC1, TBC1D2B, PNPLA6, CTSB, RELB, CD4, MMP19, TLN1, ENG, TRIM25, EFHD2, CSF1R, TFE3,
CAPNS1, SDF4, ANAPC2, UNC93B1, RNF19B, STAB1, SEPTIN9, ISY1-RAB43, TMEM259, KIAA2013, DRAM1, MMP14, EHD1, WDR1, SBNO2, ABCC1, MOGS, CD81, AP5Z1, TAOK2, PACSIN2, PFKFB3, TNFRSF14, SRC, MYO9B
